# ZNF257 (zinc finger protein 257)

Organism: Homo sapiens
Source: ChEA3 tissue library, prostate
Content: genes co-expressed with the factor in samples of this tissue

Co-expressed genes (300):
RPL5P9, PTGDR2, RP11-315D16.2, MTND4P30, RP11-10G12.2, RPL23AP57, RP4-785G19.2, RP11-130L8.3, RPL13AP6, RP11-345J4.5, SHC1P2, HMGB1P1, YWHAEP1, RPL21P122, SPDYE7P, FAM133DP, GS1-309P15.4, RP11-692M12.5, SLA2, RMND5B, NR1I3, MGC2752, AC008686.1, RPL12P12, RP11-542C16.2,
SUN3, DHRS7B, CTC-479C5.12, RP11-983G14.3, DND1, BRICD5, RP11-734E19.1, THOC2, SH2D7, RP11-48B14.1, RP11-290O12.1, RPS8P10, B3GNT4, SRPK2P1, MESD, PHKG1, ST13P2, SIX3, RSPH9, DEGS2, ST13P15, ANKRD19P, RP11-36C20.1, RPSAP75, DBIL5P,
DGCR6, CCDC74BP1, DNASE2, PSMD10P2, GINS2, AIPL1, DNAJC17, RP11-23E10.4, PPP1R27, FUZ, CTC-484M2.1, DPP6, CSTL1, YBX1P1, HMGB1P5, RPL5P24, FOXH1, RP11-480O10.2, RP11-354K4.1, METRN, CABP7, CCL15, RP11-434D2.9, GP1BB, RPL12P42,
BRD7P2, RP1-296G17.3, CCDC34, P2RY11, NPM1P4, GBP1P1, CTU1, FRG1FP, PPP1R14D, SNRNP35, RP11-234N17.1, AC111200.2, HMGN1P38, RPL5P12, GAGE1, RP11-3B12.4, RP11-54D18.4, RP11-24B13.2, RPF2, FAM221B, RPL23AP38, RP11-90O23.1, POLD4, CWF19L2, AC091492.2,
GABBR2, FIMP1, SMDT1, CRLF2, LL0XNC01-131B10.2, TBCAP3, QTGAL, RPL12P27, GPATCH1, AL354828.1, MMAB, SLC39A4, CCDC174, EMILIN3, DGAT1, SLC25A48, TMEM223, RP11-701I24.1, RAD9A, SUPT4H1, PIGM, RP11-820K3.2, SLC49A3, PPM1N, PURA,
SHCBP1L, PIPSL, RPL13AP3, CTD-2192J16.22, FOXP3, RPGRIP1, COA8, CD72, MNS1, CTC-260F20.3, MYL10, RP11-93O17.2, POLR1G, RNASEK-C17orf49, TEKT3, CHST5, AC009950.1, LSMEM2, RAB13, C17orf67, MMP24, ZNF414, DLEC1, LYPD4, DALRD3,
EIF5AL1, AC004953.1, RP11-356M20.2, MIEN1, RP11-804M7.1, GCC1, TYW2, AD000671.6, CTD-2090I13.3, ARL14EP, RP5-928E24.4, RP11-691N7.6, RPL12P13, SLC60A2P1, ARHGAP19-SLIT1, NPB, ZNF526, CIMIP2A, RP11-113I24.1, KRTAP5-4, HMGN1P37, HMGN1P14, TREX2, ANAPC7, JMJD8,
SLC13A1, CCDC107, FUT2BP, ITFG2, COPS6, KCTD19, ARID3A, ST13P3, TM7SF2, FAM110A, EIF5B, NAP1L6P, EIF2S2P2, SLC4A1APP1, CMB9-22P13.1, AC129778.2, LIN7B, BAIAP3, KB-1027C11.4, KLLN, RPS26, MTND6P4, TTLL2, BNIP3P1, MXD3,
ZNF90P3, MIXL1, IFT122, SYT14, TIMM50, STK16, TTC36, MTCO1P25, OR7E14P, GRK4, RSU1P2, RP11-443I9.1, EIF2S2P4, RWDD4P2, SNRNP48, SMC3, ODAPH, ZNF90, GGTA2P, RPL23AP31, RP11-1081M5.3, B3GAT2, FIBP, ECE2, SLC5A2,
OR8B6P, RP11-628J14.1, TMEM239, BCL7A, KRT42P, ANKRD16, SRP72P1, ALKBH4, PTGIR, STOML1, ENOX2, MRGBP, NDUFS6, POLR3K, NENF, CENPK, ZNF385C, ZNF428, AL592183.1, TRAPPC5, SLC7A9, DDX25, PECR, CNTD1, CTC-454I21.3,
KNOP1P4, RP11-43P5.1, HMGN2P3, RP11-29H23.5, ZNF771, GOLGA6L5P, MPV17L2, CYP2B6, FRG1CP, PRR23C, BCDIN3D, FRG1EP, PRMT7, GCDH, CHIAP2, NQO2, C5orf63, PRPF40A, GPR85, C1orf35, RPS11P6, CCNB3P1, GUSBP5, PTCD1, ARID4B,
HOATZ, FGF8, ZNF791, TIMM8B, TIMM22, CHRNE, PAICSP1, TRMT2A, ALKBH7, NUFIP1P1, HDDC2, HS3ST1, PRRG3, RP11-64B16.2, MOV10L1, PDILT, HTATSF1P1, MED15P9, GRM3, ZG16, ABHD1, GAGE12E, RASA4CP, SYT5, FDX2
